# GO0042711 maternal behavior

Organism: Mus musculus
Source: miEAA, miRWalk GO mature

microRNAs (13):
- mmu-miR-17-5p
- mmu-miR-18a-5p
- mmu-miR-19b-3p
- mmu-miR-205-5p
- mmu-miR-20a-5p
- mmu-miR-214-3p
- mmu-miR-216a-5p
- mmu-miR-217-5p
- mmu-miR-21a-5p
- mmu-miR-297a-5p
- mmu-miR-340-5p
- mmu-miR-486a-5p
- mmu-miR-7b-5p
